Organism: Drosophila melanogaster
Source: Alliance of Genome Resources disease annotations
Evidence codes: IEA electronic annotation

Associated genes (12):
- Alp1 (Alkaline phosphatase 1): implicated via orthology, IEA based on ALPL (Hsa), Alpl (Mmu)
- Alp10 (Alkaline phosphatase 10): implicated via orthology, IEA based on ALPL (Hsa), Alpl (Mmu)
- Alp11 (Alkaline phosphatase 11): implicated via orthology, IEA based on ALPL (Hsa), Alpl (Mmu)
- Alp12 (Alkaline phosphatase 12): implicated via orthology, IEA based on ALPL (Hsa), Alpl (Mmu)
- Alp2 (Alkaline phosphatase 2): implicated via orthology, IEA based on ALPL (Hsa), Alpl (Mmu)
- Alp4 (Alkaline phosphatase 4): implicated via orthology, IEA based on Alpl (Mmu)
- Alp5 (Alkaline phosphatase 5): implicated via orthology, IEA based on ALPL (Hsa), Alpl (Mmu)
- Alp6 (Alkaline phosphatase 6): implicated via orthology, IEA based on ALPL (Hsa), Alpl (Mmu)
- Alp7 (Alkaline phosphatase 7): implicated via orthology, IEA based on ALPL (Hsa), Alpl (Mmu)
- Alp8 (Alkaline phosphatase 8): implicated via orthology, IEA based on ALPL (Hsa), Alpl (Mmu)
- Alp9 (Alkaline phosphatase 9): implicated via orthology, IEA based on ALPL (Hsa), Alpl (Mmu)
- phu (phurba tashi): implicated via orthology, IEA based on ALPL (Hsa), Alpl (Mmu)

Disease: childhood hypophosphatasia
A hypophosphatasia that has material basis in an autosomal recessive mutation of the ALPL gene on chromosome 1p36.12.
Identifier: DOID:0110915
Synonyms: hypophospatasia, childhood
Parent terms: is a hypophosphatasia
